Organism: Homo sapiens
Source: Harmonizome dataset GTEx Tissue Gene Expression Profiles (part 2 of 3)
Set type: tissue
Association: gene-tissue associations by differential expression of gene across tissues
Measurement: gene expression by RNA-seq

High expression, continued:
HERC2P10, MTND2P19, HHLA1, TRMT9B, PFDN2, LIN28B, NEUROG2, GLUD1, TPTE2P1, MADD, STX1A, ZFR2, TNNI3K, MIR4793, ASIC4, CELSR3, INHCAP, CT45A6, GPR61, FSHB, SLC22A6, SLC26A4-AS1, SLC22A8, SLC9A5, KCNJ12,
HBS1L, SCN1B, RTBDN, LCTL, RS1, RNA5SP474, FAM13C, TF, DRD5P2, PLGLB2, MSANTD4, PIK3CB, ARL5C, NSL1, CRHR1, TMIE, TPH2, MANEAL, LINC00851, CHST8, ZNF885P, SLC22A9, OXCT1, NNAT, CCT4P2,
MIR4500HG, MINAR1, GARIN1B, CDKN2D, SRP9P1, SBF1, LINC00632, NALF1-IT1, ARF4P2, ZNF807P, TTC3-AS1, CDH7, IQCF3, TH, FKBP3, PDE4A, KCNJ1, SYT13, ATP13A2, LYPD1, ZNF285, AGPAT3, SSPOP, VN1R87P, IMMP1L,
RBFOX3, SNRPFP2, NKX2-2-AS1, SECISBP2L, COX6A1, KRT8P30, GALP, PRB1, CAMTA2, NKX2-2, FOXR1, LINC00557, SATB2-AS1, FOXRED2, KCTD6, KRT126P, AMZ2P1, PCNX2, VN1R93P, DTNB, DMRTC1, LYRM7, TDRD6, LINC00158, PLK5,
SP9, TRPV5, KSR2, PSG10P, NPBWR2, C9orf50, CA5A, LINC00967, ELK1, FRMPD2, ST8SIA5, RTN2, ARHGEF4, RAB39A, PPIAL4G, FGF8, LINC00558, MTND2P23, ACTG1P4, HORMAD2, SPIRE1, RGS11, C2CD2L, SERTAD4BP, CALCB,
DAAM2, LINC00645, MCF2L, WBP11P1, ARHGAP42P1, SLC10A4, MRFAP1, STRCP1, SLC25A24P1, HSPD1P10, EMX1, GLUD2, SLC8A3, HYLS1, SRGAP2B, ABHD12B, TTC3, CADM4, CFAP263, FPGT-TNNI3K, IGLVIVOR22-1, FAM229B, FAM90A1, SOX14, DZIP3,
CD160, DMRTC1B, CACNB1, SEZ6L2, CGB2, PPFIA3, TYRO3, KCNA4, PPM1H, NPIPA3, NABP2, MTND5P11, ALK, DHFR, DAB2IP, CLCP2, NMS, TOMM5, TAC3, GCSHP5, BRINP3, OPRL1, FGFBP3, ZNF420, LINC00652,
PRR7, CATSPERG, SRARP, IPO13, CLEC4GP1, VGF, MDH1, STXBP5L, YWHAQ, FN3KRP, MICU1, SLC68A1, OR11H4, MAST3, NTN3, FZD3, PARD6A, OR12D1, PKMP1, PPIAL4A, DGKK, GOLGA6L7, CX3CR1, FAM66E, STPG1,
PELI3, LINC00841, ADAMTS16-DT, FEM1AP2, PLGLB1, ASPA, FAM238C, SLX4, RSRC1, GABRQ, SNAI1P1, GSX2, SCN8A, ODF1, MLST8, NTNG2, ATRNL1, TCEAL2, PDXK, ARHGAP22-IT1, SMPD4P1, MAP1LC3B, EFCAB3, PDPK1, FER1L6-AS2,
DENND5B, SLC25A14, BAIAP2-DT, HSPA13, ASIC3, ASTN2, RNF41, TRIM11, IFIT1, LINC00882, PCBP4, TNRC18P3, PPIP5K1, SLC10A5, C20orf204, DPRXP2, LPAR1, SLC39A10, CHL1, NPPB, SLC30A9, ABITRAMP1, COA5, SS18L1, CGREF1,
CLCN3, HIGD1A, MIR600HG, RPS15AP18, IFNA8, GTF2H5, VTI1B, MIR6723, LINC00276, CCDC13-AS1, WIF1, COA6, OR2T4, TTLL1, PATE3, TPT1P1, ATP1A2, AHI1, PFN1P11, SLC27A5, COL11A2, RPL37P15, PMCHL1, LRFN1, SUMO3,
TRPM2, PAX7, GSTM3P1, LINC02907, FAM131A, SEMA4F, CLPTM1, TSN, RGS14, SUMO1, GPR137, DDHD1, RCVRN, MFAP3L, LRRC37A6P, EFL1P1, AMOT, SHD, SDS, CELF2-AS2, PKMP3, GALR3, DGKG, NLGN4X, TAS2R63P,
MIGA1, SPMIP10, HOMER1, PHTF1, HYDIN2, MARCKSL1, ELMO1, GARNL3, SPCS2P1, GRIPAP1, C9orf78, TACR3, LBX1, KCNH8, CARTPT, PRSS56, SHISA6, MAEL, FAM66A, NPM1P28, PPP2R5C, SSTR2, TRIM43, RNA5SP490, TSC22D4,
DCTN6, NAP1L1P1, LRP8, LDHAP5, HMSD, CYRIA, EXTL1, HPYR1, RPL7P5, BCR, PEX5L-AS1, SLC1A4, ATP5MJ, TNK2, BABAM1, GRK4, CTTNBP2, MAGEC3, CCDC62, SOX2, HMGN2P7, RNF170, ASRGL1, MKRN3, SHISAL2B,
ELOC, SYT16, LINC00901, LAS1L, LY6G5C, INSM1, FAM110B, IPCEF1, PANX3, KBTBD3, ALDH7A1, HIF1A-AS1, UBXN2B, LINC00498, ASB3, CHRM4, PAIP2, USP32P1, MIR7-3HG, FRMPD3, SPP1, CPNE5, MCF2, SCAPER, NAT16,
COX6A1P2, NPM2, COX11, ZNF713, NOVA1-DT, RYR1, MYPOP, COL26A1, MARCHF11, GALNTL6, KRTAP5-7, ARL3, LCN9, INTS4P2, FCF1P6, LIN7A, KCNAB3, TIAM2, ABHD17AP3, CCNY, TRPC6P1, ATP6V1F, RAC3, RNU6-30P, HBQ1,
STRIP2, SIAH3, RPL13P, RHOXF1, HRAS, CSAG4, FOXE3, KLF16, DNM1P31, GRAMD1B, ATP5MC1P1, EIPR1, MIR433, KCTD16, LINC00488, RPE65, OR10A2, EID2, UBASH3B, POU6F1, GRID1, FAM66D, BRWD1, PAPPA-AS2, NANOGNBP1,
MACIR, RASSF2, PDC, HYI-AS1, JAZF1-AS1, MAPK8IP3, PCSK1, PDP1, PAFAH1B2, TCAF1, RANBP3L, ZYG11B, DNAJC27-AS1, VSTM2L, HSP90AA6P, IFNA13, LRRC73, ZNF138, NPAS1, DRD2, GPR155, USP11, PHAX, DCK, ABHD17AP4,
TNRC18P2, RCOR2, MAPK3, DYNLT5, FGF9, ZDHHC14, SLC60A1, TP53TG3, OBSCN-AS1, HMGB1P4, PIP5K1C, SPMIP6, TRIM49C, LINC00943, SGIP1, B3GALT1, KCNIP2, RAB26, SLC4A8, STKLD1, GNAL, ZNF821, PLSCR5, NEFH, CRYGD,
GBA1LP, WDR49, BAIAP3, PCSK2, PKIA, TMEM35A, TCAM1P, NEK4P2, TSGA10IP, RPL5P27, GNAZ, B3GALT2, COCH, ZMAT3, CFAP126, RIMS2, DPP6, KHDRBS2, CHIC1, C8orf34, NOVA1, HACD3, UCHL5, OR1D2, FBXW12,
CBX6, THOC7, ZBTB20-AS4, NOS1AP, CAPN3, PKD1, NBPF20, NACC1, PCSK1N, BCRP7, TRIM44, HNRNPDLP4, TOMM34, WWOX, ASCL1, EEF1B2P4, ENOX1, ENKUR, SDHCP4, ZNF664, TLL2, INSYN1, TRIM43B, PPIAP3, MARF1,
TMEM244, GOLGA8F, CDC7, REPS1, GHSR, POLR2K, NRIP2, NDUFB8P1, ASPHD2, MCHR1, MACROD2, RTL9, DNAJA1, FKBP4, ADAP1, USP17L11, RPP38-DT, TSPOAP1, SLC26A8, ELOVL4, AARS1, TBC1D31, EEF1GP6, OPHN1, ADIG,
AMD1, PCDHA7, OR2B4P, CCKBR, DRP2, HARS1, CASTOR2, CELSR2, OLR1, CASD1, KAZN, SUB1P4, NYAP2, REXO1L1P, TMEM17, SH3TC2, MEP1AP2, RPL5P25, CCNQP3, NME5, SLC22A31, MEIG1, MIR770, ZNRF4, ICA1L,
PGAM1P3, RPS8P6, ABHD12, SNORD116-27, IRX1P1, PTPN20, LETM1P2, WNT7A, DRC5, NPIPA2, ATP8A1, C2CD5, RIMBP2, NUCKS1, DESI1, HSFX1, COXFA4, OPN5, PPIAL4D, FBXL2, PCDH20, PLEKHB2, LINC00421, RALGDS, DKK3,
PKIB, PAXIP1, SAMD10, MEIOB, MIR431, LBX1-AS1, KBTBD7, ZNF428, NCR3LG1, RAB6C, VENTXP7, SUCLA2P3, PPP1R9A, RPL6P7, C1orf141, CENPQ, AMH, SBF1P1, SIX6, GALNT16, IFNA2, NCKIPSD, DLEC1P1, CENPB, TECTA,
WAC, RYR3, NRG4, FOXO4, ADO, PNPLA8, SPAG16, PMS2, NPIPA5, RAB37, RRM2P2, REPS2, FGFR2, LYPD8, NDUFA2, GPR148, MAGEH1, SIAH1P1, IL9, SNX30, SLITRK4, TMEM178B, ITM2C, LINC00423, GOLGA6L6,
CALB2, TMEM25, NRG3-AS1, RNF6, HIGD1AP8, RPS6KC1, RNU6-50P, MAB21L1, TADA1, TMEM191A, LMTK1, CEP19, ZEB2-AS1, ZFHX2, NPY, NPM1P10, TMEM38A, GPRASP2, APLNR, ZNF853, SEPTIN14, MIR4313, OXTR, GFOD1, USP22,
PRDM13, C20orf203, MTRNR2L1, NWD2, NAP1L6P, RAD51C, PTPDC1, CTBP2P5, IGSF11, TMC7, EEF1A1P26, TMA7, PPIAP9, CD200, GSTM5P1, SPDL1, LRRC74BNL, CLU, TRPM3, ABHD14A, MAP2K1P1, CNTN6, CLTC, LAGE3, PSPC1P1,
SNHG33, CEACAMP6, OR7E102P, ANK1, LYPD6, PRLH, RNU6-1, OSER1-DT, HTR1E, BHLHE41, MIP, EFCAB11, LINC00927, DSCAM-IT1, SUMO1P4, ANO8, NXPH2, ASNS, CBARP, NLRP4, TBCAP2, ADD3, CLDN6, C1ORF134, KNDC1,
SLC12A1, SESN3, LRRN3, CFL1P2, DPY19L2P1, HEY1, TRAPPC2, TRAPPC12-AS1, TUBA8, BCAS2P2, RNF34, SLC25A48, BASP1, SCHIP1, LHFPL5, RANGAP1, RABGAP1L, CXXC4, VWA5B2, RPL23AP60, UCN, VN1R38P, CEP78, SELENOT, CFAP58-DT,
CHEK2P2, CDKL2, CATSPER2, DAW1, CYFIP2, PLEKHD1, MARCHF4, ZNF157, CCDC85A, FAM8A6P, PCDH9-AS3, FTO, MID1IP1, NDP, SELENOI, ZNF204P, ADCY10, RIC8B, DEF8, OR2C1, VN1R51P, BEGAIN, RPL5P15, AJM1, PAK6,
MROH8, KCNIP2-AS1, FRRS1L, DBIL5P2, AGT, DCLK3, FAT3, HAGHL, GRXCR1, OR51J1, IFNWP2, RMDN3, CKAP5, KCND3-AS1, MED12L, ERBB4, TRIM69, LCNL1, GPATCH11, OR3A2, RPS4XP2, PRY, KRT18P20, OGFOD1P1, CCDC166,
LINGO3, SNX10, CTXN3, KHDC1, ZNF721, ANKRD6, IQCJ, APOO, NRG1, LINC02872, DUSP9, PCDHA11, RSKR, NME9, SNRPGP3, TOGARAM1, C7orf25, HMGN2P40, RN7SL1, NKX2-4, TRIM49B, CPEB1, CBX1P3, ATPAF1, MYL6B,
FTH1P19, COX6B1P1, MINDY2, SLC17A8, ZFYVE9P1, FAM9A, HIGD1AP1, FCHO1, PPP1R2P1, LRRC8B, CD99L2, ZNF681, ATP6V1D, DGKI, ARHGAP19-SLIT1, COL9A2, PCDHA4, ARHGAP36, FIG4, SCARNA5, MIMT1, HCN4, FAM220A, CHRNA2, METTL21C,
MAPK11, CSRNP2, FAM27E3, DYDC2, CBX5, OTOG, KCNB2, PNPLA5, FLT3, KALRN, DSCR9, HSPA12A, GFRA4, SYBU, CCDC112, RCHY1, LPCAT4, IER3IP1, FAM230B, DENND11, TIGD3, CA7, LINC00900, LDHAL6A, PAXBP1-AS1,
ZNF705B, NR1D2, TRH, TTL, SNORC, MRPS17, ZNF233, DUX4L9, DPY19L2P4, PIN4P1, MLLT10P1, RHOT1, FBXO16, LRRC37B, POLN, RNA5S1, MARK1, P2RX6P, EBLN1, DNAJA1P5, C22orf42, GRIK5, STPG2-AS1, GLUD1P6, LINC00387,
TENM1, CDK2AP2P1, RNA5SP202, ARV1, HNRNPA1P5, LRRC10B, C16orf86, AKAP6, HS6ST3, TMCC1P1, CLDN11, BRDT, ST13P14, NDFIP2, OR10H5, UBQLN4, HLA-DPA2, OR6V1, SFTPC, ILDR2, DYNLT3P1, NUDCD2, C1orf87, RPL31P28, WDR97,
CES5A, LINC00092, TMPRSS5, PTPN2P2, ARL5AP4, BID, SPX, MAPK8IP1, MARK4, HPCAL1, CCM2, SVIP, ENTHD1, LMO3, FAM184A, NICOL1, TMEM121, MED28P8, UBE3AP2, SNORA64, GNG5B, PLD5, HENMT1, NLGN1-AS1, SPATA45,
MAGEL2, LHFPL1, SDHAF4, ARHGAP5, CYP26A1, RN7SL4P, TAPT1-AS1, MIR1224, CBX1, LARS2, POGK, KRTAP5-1, ZNF667-AS1, SST, FAM225A, SHISA4, AGTPBP1, FNDC10, DRC11, ATP6V0E1P2, GNPDA2, HIGD1B, SLC16A14, LINC01310, PPM1B,
TGFBR3L, AGRP, LINC00685, VPS35, TMEM52B, OOSP1, SYTL5, FAM201A, FAM124A, FKBP8, GNRHR2, LINC03042, HNRNPA1P11, CIPC, DLEU7-AS1, B4GALNT4, FBXO47, THAP12P3, RPS4XP9, POMT1, DSCAML1, ABCC8, ZNF510, KIF21B, KRT8P48,
ATMIN, ENPP7P9, LIN52, FAM181A-AS1, BRI3BP, TRIM51, PMS2CL, OR7E96P, SHANK2-AS1, FCGR1CP, PNMA8B, FSTL4, PPM1AP1, ARAP2, ORC4, HDC, LRP3, C1orf122, ST8SIA2, GAPDHP23, FOLH1, CPNE4, CFL1P1, ARFGEF3, PDE6D,
RPL17P1, CFAP74, C16orf95, NUDT17, NDUFS5, NEURL1, MIR330, CHMP5, FAM153CP, PCP4, ETV3L, TAFA3, ATAT1, PON2, HCFC2P1, PDIA2, UPF3A, RASGRF2, MYCNOS, C1QTNF3, RIIAD1, HNRNPA1P74, RPL23AP4, CCDC25, OR2AG2,
GPR143, SHC3, SALL1P1, GPR32, SOBP, KLHDC9, YIPF7, CKB, CAPRIN2, OR2T32P, SIRT3, TRUB1, RNF144A, CACNA2D2, CHRNA4, SNORD116-9, GGT7, ZNF583, KCNG2, ITIH2, OR2T6, MRAP2, RBFADN, SETP10, MIR199B,
ARC, NDP-AS1, SLC25A33, OR2K2, COX8C, PMS2P4, PRKCA, SARAF, SLC38A8, YWHAZP2, BDNF, GNG4, PSD, PIN1P1, RPS12P18, LINC00205, TMEM114, MTND1P27, IFNL3, EPN2-AS1, ZC3H12B, MTND3P5, AFF2, SORCS2, GPX5,
RHBDD2, TMEM163, TUBGCP4, SP7, ALG3P1, GSPT2, CRKL, DDX53, NANOGNBP3, TMCO5B, ABCA3, TAS2R7, PRRT2, VPS37D, SLC25A40, SEC13P1, PGA4, DAO, NT5M, ANKRD30BP1, RUSC1, APLN, IGDCC3, TCERG1L, DCTN3,
CTBP2P6, FAXC, FAAHP1, OR2L5, KCTD1, GPLD1, PEX5L-AS2, METTL21EP, OR2H4P, HCG23, ZNF101P1, COL9A1, SOX21, UPP2, NDUFB6, RPL7P4, ACTRT1, MGAT4C, ADH5P3, EHMT2, METTL21A, TOB1-AS1, TRBV26OR9-2, KLK6, FAM74A3,
NRG1-IT1, OR2J2, DIRAS1, AIPL1, PTPRO, BLTP3B, CYRIB, KPTN, KLF3P1, KLHL34, BCDIN3D-AS1, PIAS2, FEM1AP1, LDLRAD4-AS1, MTND4P16, PLA2G12A, TXNL4A, PRPSAP2, SEMA5B, KCNK12, BCRP2, FAM90A2P, ZEB2P1, ULBP1, TMEM51-AS1,
OR7E90P, ZSCAN10, MANSC4, SOX3, CISD2, ALAD, UCMA, SHC4, ZNF781, KIDINS220, CFAP20, LINC00614, IGBP1P3, DBP, GRASLND, MEG3, MBL3P, FOXRED1, CAP2, SLC7A10, ARHGAP33, STON2, BEST3, PSMB3P2, NOX3,
ZNF877P, INSYN2B, ZNF114, FAM78B, ZSCAN1, LRRD1, MIR1273F, VTA1, CHGB, NXF5, ZKSCAN8P1, GLT6D1, RNF130, FRMPD1, FABP6, BBLN, ZNF404, PEG10, ZSCAN30, GPR3, SPATA22, HMGB1P45, CAHM, LINC00398, ZFYVE16,
RTL1, SLC9A3P2, CLPSL1, CCNA1, MRPS14, SNHG28, ZFP30, RNPS1, LIG4, CABCOCO1, PCBP3, PINK1, PCDH17, ALDH6A1, OXR1, TRIM72, OR2AJ1, RXFP3, NWD1, DDX39AP1, OTOS, TPTE2P3, FOXN3P1, TTR, SYT14,
GSG1, BEX3, MTMR6, EOMES, SFXN1, SALL3, RORB, ARHGAP26, NDUFA5P6, BFSP1, DNAH9, TSSK1A, WDR87, RPL21P108, THOP1, RAPGEF2, NPY2R, MRLN, RTN4RL2, VWC2, FN3K, BLCAP, PPIAL4C, SNORA14A, ABHD17AP6,
ATG13, LRRC49, ANKRD55, FUT8, OR51Q1, LINC00159, ALDH8A1, FGF12, ZC3H11D, NTMT2, TMEM63C, ABLIM2, C19orf81, MCUR1, TMEM158, TEX46, CHL1-AS2, OSBPL6, CFAP36, BTBD1, SLC6A12, L3MBTL1, SEMA4D, NEUROD4, ANKRD30B,
CCDC181, CES4A, DIRAS3, PNCK, ACSL3, CBX1P1, MTMR4, SYS1-DBNDD2, NCAM1, HHATL, DNAJA1P6, LRP2BP, SNORA32, AGK, WFIKKN1, MTMR10, ZNF667, MARCKS, SGCZ, TRGJP2, RANBP6, TNFRSF25, RNF14, DNAJA2, GAPDHP55,
CAP1P2, ZNF610, SCDP1, LCA10, BIN1, ZSWIM2, KLHL5, TULP3P1, DYNLT3, TREM2, ZNF682, TAS2R8, CXXC5, WIPF3, NTRK3, AHSA1, SNN, LRP11, NLGN4Y, TPD52, LINC00334, PTN, HSFX2, SRP14-DT, CHST6,
PROSER2-AS1, WASIR2, SNORD116-15, KLRC3, RNU6ATAC3P, FUNDC2P3, RAB18, EPHA6, GARIN5B, FBXO15, SMIM21, GCK, RALGPS1, RPS3AP35, CER1, OR4A1P, BRD3OS, PITPNM3, PLEKHH1, BACE1, TUBBP2, DGCR6, SUCLA2, PUS7L, FAM85B,
C1QL1, C11orf42, SIGLEC8, PRSS35, EFCAB10, ONECUT2, CEP72, SLC18A3, NPAS4, LINGO2, NEUROG3, DACT2, EPX, NDUFAF4P4, PLD4, PDE4B, RSPO4, GPD2, NFASC, NEIL2, USP33, RELL2, AP2M1, LINC00029, TMEM74B,
DYNLT3P2, PCDH9-AS4, RUSC2, NHLRC1, LINC00871, BEST1, MESTP4, CSH2, PRKN, PFDN6, USP47, RABL6, UBBP1, PTK2B, PORCN, GNG8, ZNF184, PKD2L1, NPIPA1, PRSS48, SLC7A5, PCDHGA3, RASA3-IT1, DZIP1, ZNF32-AS3,
RPL34P34, GATB, KNOP1P4, IDI2, CDYL2, EFR3A, GDA, LINC00533, ZNRF3-IT1, TNFSF18, NDUFA8, TLE4, UBE2O, OR7E122P, ADGRV1, AMYP1, C5orf22, OR2M3, MYO5BP1, RCAN2, MYRF, PPP2R1A, CADM2-AS2, GRIK3, PIPOX,
MIR1250, PRELID3A, CPOX, H2BW1, FA2H, OR13C5, PRTFDC1, OR14C36, ARID3C, GLB1L3, HS3ST2, IBA57-DT, SLC25A46, RPS27P25, RIDA, UPF3B, SLC47A2, PLA2G4C, KRT18P46, CDC42BPA, ZNF680, ZCCHC18, KRTAP8-2P, EPN2, HSPA1B,
COL11A1, SYT17, EMC2, HLA-DPA3, FABP5P2, SLC22A10, CITED1, ARB2A, LRRC37A5P, S1PR5, TMEM229B, FAM120C, FAM178B, LIN54, PWWP2AP1, SNORD116-26, PPP1R2P5, NT5C1A, OSBP2, KISS1R, MIR23C, CLDN9, HHIP, GNAS, HNRNPA1P43,
MORN3, SMIM11, PPIL6, GOLGA8CP, ANKRD30BP2, HLF, C16orf46, FAM149A, KLHL4, KLHL7, PABPN1L, ENPP7P1, ACP4, CA8, OR1X1P, EPB41, SCD, AZIN1, LINC00839, CMAS, UPP2-IT1, PAPSS1, MED9, H2BC26, DPY19L1,
H2BW2, KCNH7, CCNP, TARBP1, CYB5B, RAB3B, COX6C, ANKRD26P3, NAGPA, RNU4-2, SLC45A1, HHATL-AS1, PLCL1, PARP4P2, SLC30A10, NUTF2, SLC9C2, PCDHGB2, LINC00906, NOS1, AANAT, ABCD2, SPECC1, RBM11, CD47,
SPRED3, LINC00929, VN1R34P, CINP, ZNF705G, FAM174A, NR2F1-AS1, MTA3, RYKP1, DEFB134, PPP1R10P1, SH2D7, HGFAC, FAM66B, PSME3IP1, ZNF711, ZNF521, HLTF, VDAC3, LINC01556, PPM1A, RPL21P132, LINC00928, NPM1P45, RPL31P41,
PDCD2L, VN1R81P, PSMC3IP, NAT14, SPATS1, C2orf72, SNORA17B, CMTM1, RNU6-16P, EEF1A2, TNKS, FAM66C, ANKRD13C, GTF2F2P2, ZBBX, RYR2, HPF1, ZNF350-AS1, COL13A1, TANC2, RPL9P7, DAZAP2P1, GLIPR1L2, EEF1A1P28, GSC2,
HMGB1P42, CCDC144NL, SHANK2, MRPL41, ARMC8, TSPAN19, POU5F1P6, MAP4, USE1, RSPH14, DNAH2, RPL5P28, PTGER4P3, HIGD1AP16, KCNQ5-AS1, FABP7P1, GRM7-AS1, POU1F1, BAAT, KLHDC10, RAX, TOLLIP, ASGR1, VN1R11P, AQP6,
PPP1R8P1, CAMSAP1, NXPH4, DENND6B, DNAJB1, FNDC5, CISD1, CPNE7, TEKTL1, PLCH1, SPAG9, POU6F2, SOX21-AS1, TRAF3IP2-AS1, C22orf39, PSAT1, TFR2, PEG3, DNAJC12, R3HDM2P1, LHX3, MIAT, AP2A2, VAMP1, GAGE1,
ANKRD20A3P, SORT1, MBD5, PTK2, ATAD1, SLC14A1, GRIK1-AS1, C20orf202, GLT1D1, CHIAP1, KAT14, MEF2C, TRPC3, KRTAP2-4, MEAF6, VN1R2, RPL19P18, RUBCN, SS18L2, PLAAT1, COL9A3, CWC15, HSPA1L, CDC50A, ENTPD3,
RTL6, PACRG, CACNA1G, SRP68P2, ARMC3, MACROD2-AS1, CFAP90, PXT1, HMGN1P16, LRRC9, MYO5BP2, NPM1P50, ZNF407-AS1, SLC13A5, ATP8A2P3, GVINP2, TMEM232, DNAH10, ELAPOR2, ARL8B, SALL4P6, SORCS1, GPC5-IT1, VARS2, SLC2A11,
PAQR3, ARX, ZEB2, DCUN1D1, ELP4, PTGDS, MAPK8, CCDC26, SLIRP, EFCAB6-AS1, SCARNA20, HS6ST2, STAM, MAP3K19, ENPP7P4, KRT18P37, ALOXE3, TTC19, SLC4A9, SDR42E2, RPL22P19, KRT8P13, STXBP6, RPL30P14, DLX6-AS2,
LINC00443, SENP2, MIR657, MRPL35, TRPC7, GAB4, ELSPBP1, HMGB3P5, OBI1, GALNT17, SSTR1, TUBB8P9, UBE3D, KCNG3, STXBP5-AS1, TMEM65, XTBD1, GAST, FRA10AC1, EML5, TMEM215, MON1A, SLC13A3, GCSAML, BOLA2B,
PNPT1, ZNF582-DT, RXRG, PLSCR5-AS1, VPS45, ZNF285BP, TMEM256P1, PLLP, RPL3P5, COX4I1, QRICH2, ADAM1B, HTATSF1, SPRED1, HLA-DPB2, DMRTA2, JPH1, STOML3, PTH2R, CACNB3, ACYP1, PCSK6, RAP1GAP2, CFAP299, RFPL3S,
CFAP210, SEC14L2, VIM2P, RND1, UFL1-AS1, CFAP276, IQCE, ASB18, LINC00492, KRT18P67, ANKRD18A, METTL26, DMXL2, SYT7, CRYAA, PDZD2, RAD21-AS1, LGALS17A, BBIP1, PPAN, ENPP4, TAAR3P, LAMP2, MIR339, NDUFAF5,
ETFRF1, FAM149B1, TVP23A, TEDC1, PKMP5, DNAAF6, HSPA8P7, OR11A1, C15orf32, FCGR1A, OR52A4P, TNRC6C, ZNF962P, MLF1, SPTB

Low expression (3030):
EIF4EBP1, CISH, NFKB2, CCL16, RREB1, GNG5, B4GALT1, MMADHC, LTBR, FNDC3B, RPLP0P6, TNIP2, PHB2, SBNO2, PRICKLE3, CD1C, AKAP13, TNFRSF1A, NHLRC2, ARAF, CLEC10A, STAT3, IGF2R, RPLP0, NUBP1,
TRIM38, GPR157, CEBPD, BORCS8, PDLIM1, KLF10, PNPLA2, IGHVIII-76-1, ADSL, RPS2P5, CTDSP1, CCL21, GRWD1, CDK2, AGPAT2, NEAT1, MYC, ALG3, SLC43A1, PDIA5, ADH1C, OXA1L, SPPL2A, RPN2, PMM2,
TPT1, SNHG16, PUM3, ADH1A, ECHDC3, P4HB, SRPRA, GART, STEAP4, MAPKAPK2, BCL2L12, DAZAP1, ZBTB7B, TNFRSF10B, SIL1, QARS, MRPS16, LIMD1, FKBP5, PTGIR, LIMD1-AS1, TP53INP1, APEX2, TP53, MRPL11,
DDX21, RPL39P3, PSME1, ZC3H12A, NUP88, CCL23, ELF1, GNL3L, CCDC9, CPA3, NFKB1, SELP, BRI3, POLD4, RPS2, ABCD1, RPS16, IFRD2, CXCR6, PRR33, ALG10B, DPP9, ATP6V0E1, SH2D3A, MYL12A,
ASCC2, ISY1, RPS2P46, PABPC4, TRIP10, MVP, SYNE2, MCL1, PHYKPL, IGHV3-73, MYO1C, TEC, EEF1D, SNORA5B, RACK1, EIF3B, KIAA2013, ZDHHC5, MS4A4E, DHRSX, TMED1, C1RL, H19, RPS2P48, PLVAP,
SERTAD3, BCL3, DTX3L, H6PD, MIDN, RPLP1, FCF1P1, LPCAT3, DCPS, FRRS1, EMG1, CD1B, THBS1, NNMT, TGIF1, CHMP6, CCDC71, FPGS, LRP10, PPP1R14BP3, FCMR, NLRX1, SPDYE6, RPL10, TMED2,
HSD17B10, AFF1, MS4A2, FAM120A, SP140L, SMC4, THOC6, CYREN, WEE1, TGFBI, RELB, IL15RA, RBFA, AREG, SEC11A, IGHV3-74, HEBP2, CATSPERB, ADAMTSL4-AS1, ADGRE5, PLP2, NOP14, IMPA2, EBLN2, F2R,
CNOT11, MIR645, P2RY8, GAPDHP70, PPP1R14B, ZFP36L2, DHRS4, ZBTB12BP, IMPDH1P10, CES1P1, TXNDC11, SLAMF1, CEBPB, CDKN1A, EIF4A1P10, DOK2, THADA, CES1, BCL2L11, XBP1, EIF5A, EIF4A1, SNORA55, INSL6, CSRNP1,
ERAP1, HTRA3, ZNF805, ZNF628, RARS1, PMF1, GSTK1, VPS13A-AS1, TUBA1C, FURIN, TUBB8P1, GMPSP1, BCKDK, SWSAP1, DCAF13, CD79B, CD164, F2RL3, TNIP1, ZNF587B, ZNF787, PREB, SP100, TTC38, ERN1,
ABCF1, PPRC1, CD1D, DHX16, BRD4, ANXA2, GPBAR1, STAB2, WIPI1, FAM186B, SACK1G, MIR4257, PSTPIP2, ACTMAP, TMEM214, FAM114A2, MEOX1, ANXA2P2, NBEAL1, RIMKLBP2, VPS25, GEMIN4, PIM3, INTS5, TTC27,
RPL4P6, BMS1P4, EIF2D, STK40, THBD, CDV3, TRDV1, EIF4A1P2, SQOR, IL24, CASZ1, MIR3942, IGHV5-78, SHC1, SCAMP2, IL1R1, SLC39A1, ZBTB42, ANTXR2, RPS2P55, ELOCP19, EIF3FP1, HDLBP, RTEL1P1, SEC24A,
SNORD72, BRI3P1, SLC30A6, MLXIP, HMGCL, TPSAB1, RPL39, LNX1-AS2, PGGT1B, SPDYE2B, RPS15AP1, C1RL-AS1, TRIM56, MLX, PER1, AGO2, PPP1R3B, RPL29, KIAA0040, RWDD4P2, LRRC59, RPS15A, CCR2, CCL24, ADAMTSL4,
LINC00598, CPT2, CASP7, CAST, TAB3-AS1, RRAS2, NFKBIA, SLC40A1, EHD4, SLC16A5, ACSM2A, RELA, AGTRAP, TRIOBP, TLN1, IGKV1-6, MAVS, CMA1, ZFP36, HMGB1P3, LMAN1, DHX37, ARHGAP10, TNFAIP3, IGHV3-72,
TGFBR2, IL15, MYH9, SLC10A3, PHETA2, SNRPB, POLR1H, GUCD1, CHCHD2P4, GNL2, XCR1, UXT, MKNK2, TEP1, SHMT2, NPLOC4, NUP98, FOSL2, MIR22HG, MIR4707, QSOX1, SLC16A7, ERGIC1, SEC61A1, CCDC69,
CDK4, FASTKD2, HSPD1P11, LMNA, CLP1, SHARPIN, DNASE1L3, IGKV2D-40, CES1P2, DDX54, HADHA, RPL7A, EEF2KMT, COA4, GATA6, NAP1L4P1, SPRYD4, RPL8, YBX3, VPS26C, DARS2, PAM16, UGGT1, HEATR1, PLBD1,
CD1E, ITGA5, DUSP1, HDHD5, S100A4, EIF5AL1, SNORD33, SLC35A4, NUP37, TENT5C, CHRAC1, DNPEP, RPS27L, DNAJC1, THOC5, ANAPC16, NANOGP7, BAZ1A, NME6, ADH1B, COL3A1, OST4, CD63, AHCY, THG1L,
TFF3, STK3, ADAMTS2, GYPC, XPNPEP2, SCAF11, TC2N, NUDT22, GALM, SNORA71C, DAP3, ITSN2, RPL23, MUSTN1, LILRB5, MAP7D3, HNRNPAB, HLA-U, MAP3K14-AS1, ZBED1, TRMT2B, GALNT2, RPL13P12, NAGLU, HNRNPF,
RPL13A, SYNGR2, NIT2, TXNDC5, TXNIP, OR52V1P, RARA, RAB44, CCR4, EIF3G, PDCD11, ART4, LBP, MAGT1, OSBPL9, CLPP, TMUB1, RAB11FIP1, SEC13, SOAT2, P2RY4, MAP2K3, EPHB4, RPL12, ATAD3A,
TP53I13, XRN2, MRPL23, ZNF217, PIRAT1, NABP1, ADAMTS12, NOP53, CD151, MAPKAPK3, ADH6, SEC23IP, AK4P4, MIR17HG, SLC60A2, NKIRAS2, RBMS1P1, ACTL6A, SERBP1P5, SNAP23, RPS5, FLII, CRISPLD2, CASP4, MBD6,
C2orf68, EIF4A1P7, RER1, EIF3I, DTX2, SLC2A4RG, RPS9, TRAV9-2, ORMDL2, STT3B, INMT, MSC, JAGN1, SRRM2, IGKV1-37, IGLV2-11, SNORD45A, MIR24-2, PCBP1, PLEKHN1, DRAM1, RPL7AP31, RPL7AP30, LRR1, FAM20A,
EXOC3L4, ETF1P2, ELF4, ICAM1, LSP1, TRAT1, IGKJ4, RPL13AP5, RPL29P11, TES, SLC1A5, DPYD-AS1, STAT5A, IGHV4-28, NID1, DUS1L, MIR4524B, SLC17A9, VDR, DNMBP, IGLV2-14, TNFAIP2, SURF4, KCNK5, CYP20A1,
AEN, PPP4C, SERBP1P1, PHACTR2, MIR324, RARRES1, STYX, RPL12P1, FCGRT, IL2RB, TNFSF14, ZBTB25, HMGN1P8, CD40LG, RPL18AP3, YBX1, UTP15, IGHV1-24, ITPKC, IGKV4-1, RPL7AP6, CCL13, STOML2, PNRC1, RPS20,
ADH4, RNY4P10, GDF15, SAA1, PRRC1, RHEX, GCN1, GSE1, DLST, COMTD1, USP15, SERPINE1, CELA3A, CD99P1, OTULIN, AAR2, TRAV22, SLFN14, NPM1P26, APBA3, JUNB, SLC25A3, CD163, MISFA, AK2

Gene set: brain
1: The portion of the vertebrate central nervous system that constitutes the organ of thought and neural coordination, includes all the higher nervous centers receiving stimuli from the sense organs and interpreting and correlating them to formulate the motor impulses, is made up of neurons and supporting and nutritive structures, is enclosed within the skull, and is continuous with the spinal cord through the foramen magnum. Also named encephalon. 2: A nervous center in invertebrates comparable in position and function to the vertebrate brain. (BRENDA Tissue and Enzyme Source Ontology, BTO_0000142)
